# Reverse transcriptase, RNA-dependent DNA polymerase

Organism: Saccharomyces cerevisiae
Source: YeastEnrichr library InterPro Domains 2019
Set type: genes whose proteins contain a domain or belong to a family

Genes (47):
- TY1B-GR2
- TY1B-OL
- TY2B-LR1
- TY1B-BL
- TY2B-DR3
- TY1B-DR6
- TY1B-ML2
- TY1B-ER2
- TY1B-LR1
- TY4B-H
- TY1B-MR2
- TY1B-JR1
- TY1B-ER1
- TY2B-GR2
- TY1B-PR2
- TY1B-A
- TY1B-BR
- TY1B-DR4
- TY1B-LR4
- TY2B-OR1
- TY1B-PR1
- TY1B-PL
- TY1B-DR3
- TY2B-GR1
- TY1B-DR5
- TY5A
- TY2B-B
- TY2B-DR2
- TY2B-F
- TY1B-PR3
- TY1B-LR3
- TY1B-LR2
- TY1B-GR3
- TY1B-JR2
- TY1B-ML1
- TY2B-DR1
- TY1B-DR1
- TY2B-C
- TY1B-NL2
- TY1B-OR
- TY1B-MR1
- TY1B-NL1
- TY1B-GR1
- TY2B-OR2
- TY1B-H
- TY2B-LR2
- TY4B-J
